Organism: Homo sapiens
Source: miEAA, NPInter precursor

microRNAs (2):
- hsa-mir-181d
- hsa-mir-181c

microRNA set: RP11-165D7.3
